Yellow fever virus isolate Ivory Coast/85-82H/1982: curated Gene Ontology annotations
Source: UniProt-GOA
Evidence codes: ISS sequence or structural similarity

extracellular region (cellular component, GO:0005576)
- Q98803 (Genome polyprotein): located in, ISS

host cell cytoplasm (cellular component, GO:0030430)
- Q98803: located in, ISS

host cell endoplasmic reticulum membrane (cellular component, GO:0044167)
- Q98803: located in, ISS

host cell nucleus (cellular component, GO:0042025)
- Q98803: located in, ISS

virion membrane (cellular component, GO:0055036)
- Q98803: located in, ISS
